autophagosome (GO:0005776)
Drosophila melanogaster, FlyEnrichr library GO Cellular Component 2018

Set type: genes annotated to a Gene Ontology cellular component

Genes (31):
Aduk, Atg14, Atg16, Atg18a, Atg3, Atg5, Atg8a, Atg8b, Atg9, CG8155, TP53INP, lqf, mio, Nprl2, Nprl3, Nup44A, Pex23, Pi3K59F, Rab11, Rab23, Rab32, Rack1, ref(2)P, rush, Sap-r,
Synj, Syx17, TER94, Vamp7, Vps16A, Wdr24
